Organism: Homo sapiens
Source: Orphanet rare diseases and associated genes

Associated genes (1):
- PRKDC (protein kinase, DNA-activated, catalytic subunit): disease-causing germline mutation(s), PMID:19823081

Disease: T-B-NK+ severe combined immunodeficiency due to DNA-PKcs deficiency
Severe combined immunodeficiency (SCID) due to DNA-PKcs deficiency is an extremely rare type of SCID characterized by the classical signs of SCID (severe and recurrent infections, diarrhea, failure to thrive), absence of T and B lymphocytes, and cell sensitivity to ionizing radiation.
Identifier: ORPHA:317425
Parent terms: is a T-B-NK+ severe combined immunodeficiency with microcephaly; is a T-B- severe combined immunodeficiency
